CBX7
Homo sapiens, Harmonizome dataset Pathway Commons Protein-Protein Interactions

chromobox homolog 7.  (NCBI Entrez Gene Database, 23492)

Link: http://www.ncbi.nlm.nih.gov/gene/23492
Set type: interacting protein
Association: protein-protein associations from low-throughput or high-throughput protein-protein interaction data
Measurement: association by data aggregation

Genes (39):
- B3GNT5 (UDP-GlcNAc:betaGal beta-1,3-N-acetylglucosaminyltransferase 5)
- BMI1 (BMI1 proto-oncogene, polycomb ring finger)
- CBX2 (chromobox 2)
- CBX4 (chromobox 4)
- CBX8 (chromobox 8)
- CDC42SE1 (CDC42 small effector 1)
- CSNK2A1 (casein kinase 2 alpha 1)
- CSNK2B (casein kinase 2 beta)
- DCAF7 (DDB1 and CUL4 associated factor 7)
- EED (embryonic ectoderm development)
- H3-3A (H3.3 histone A)
- H3-4 (H3.4 histone, cluster member)
- H3C15 (H3 clustered histone 15)
- H3C2 (H3 clustered histone 2)
- H4C6 (H4 clustered histone 6)
- HDAC2 (histone deacetylase 2)
- HMGA1 (high mobility group AT-hook 1)
- MOV10 (Mov10 RNA helicase)
- NRF1 (nuclear respiratory factor 1)
- PCGF1 (polycomb group ring finger 1)
- PCGF2 (polycomb group ring finger 2)
- PCGF3 (polycomb group ring finger 3)
- PCGF5 (polycomb group ring finger 5)
- PCGF6 (polycomb group ring finger 6)
- PHC1 (polyhomeotic homolog 1)
- PHC2 (polyhomeotic homolog 2)
- PHC3 (polyhomeotic homolog 3)
- RAD17 (RAD17 checkpoint clamp loader component)
- RING1 (ring finger protein 1)
- RNF2 (ring finger protein 2)
- SPECC1 (sperm antigen with calponin homology and coiled-coil domains 1)
- SRBD1 (S1 RNA binding domain 1)
- SUV39H2 (SUV39H2 histone lysine methyltransferase)
- TPR (translocated promoter region, nuclear basket protein)
- UBE4A (ubiquitination factor E4A)
- UCHL5 (ubiquitin C-terminal hydrolase L5)
- USP11 (ubiquitin specific peptidase 11)
- USP20 (ubiquitin specific peptidase 20)
- USP7 (ubiquitin specific peptidase 7)
